Relations of Homo sapiens ASCL1 in MSigDB transcription factor motif sets, through Pathway Commons

ASCL1 has its expression controlled by AHR; E2F1; FOXA1; FOXF2; GTF2A1; GTF2A2; GTF3A; HIF1A; KAT2B; MAX; MAZ; MEIS1; MYC; SP1; SP3; ZEB1.